Organism: Rattus norvegicus
Source: PathWhiz, Enrichment Map gene sets
Note: members projected from human orthologs

Genes (2):
- Cth (cystathionine gamma-lyase)
- Cbs (cystathionine beta synthase)

Pathway: Homocystinuria, Cystathionine beta-Synthase Deficiency
Identifier: PW000491
